THAP10 (THAP domain containing 10)
Homo sapiens, ChEA3 tissue library, liver

Content: genes co-expressed with the factor in samples of this tissue

Co-expressed genes (300):
MKRN2, RP11-73M18.2, RP11-206L10.17, WNT9B, TSLIG3A, LRRC59, TWF1, PKM, ZMPSTE24, AFG2B, RP1-179P9.3, LINC02693, MEIS3P1, GTF3C4, PGAM1, ATP6V1E2, OTUD7A, DBIL5P, RTL6, DENR, MAP4, RP4-673D20.3, ALKBH1, MFAP1, PAIP1,
XPOT, CDC23, RNF20, ULBP3, EYA4, MPP3, CCDC43, FNDC8, GJA3, ENO1, YWHAG, YWHAQ, CCT6A, COPZ1, ABCF2, POP1, TMEM237, ZNF29P, MTND4LP17, TSR1, GPR156, XXYLT1, SRSF9, FKBP14, FLNA,
GPRIN1, GAL, SRP72, EIF4H, EIF5A, PIERCE1, RALA, CHRM4, RSPH4A, BBS10, ZMYND19, HCN2, AC090094.1, OSCP1, SNX12, SSR3, RP11-15K19.2, SEPTIN10, SMS, PWP1, TLCD3A, PRKCI, HRH1, BCAR3, NCS1,
PARVA, SPRTN, MTCL3, ICMT, FERP1, DUS4L, RP11-463O9.1, PSMD11, FCF1P2, LL0XNC01-116E7.1, ZFR, TMEM185B, TMEM263, SGCB, RP11-77K12.1, RP11-219A15.1, CCT5, RGS20, LIMA1, YKT6, RP11-989E6.13, CDK5R2, PIERCE2, YIPF5, ZCCHC4,
PPP2CA, CDC6, STIP1, RP5-1142J19.2, PTGES3, SRP68P3, QRFP, FBXO45, ADGRB2, FGF2, GOPC, YBX1, FZD2, TIGAR, NIPA2, GNG12, UTP25, STRAP, RAET1K, E2F7, IPO7, RINT1, PUS7, ZSCAN20, MAPKAP1,
CENPQ, ASPH, PARS2, PSMC2, TARS1, GCNT7, CHN1, CFAP184, PSMD2, LDHB, PAICS, FZD6, ULBP2, GLI2, FOXL2, ORC5, C22orf23, MGAT5B, GNA12, PSME3, UTP18, SAR1A, STXBP1, SENP3, GEMIN5,
RP11-573D15.1, RP11-641A6.5, KCNH1, TRIM32, PFN2, CCDC87, KIAA1549, TPI1P2, EPRS1, FJX1, GARS1, FOXO3B, GLT8D2, RAB23, KIRREL1, ANO4, ENTR1, RTN3, SF3A3, NETO2, RP11-697E2.7, UCK2, NSF, RRP1B, TSSK5P,
OXCT1, RPL18AP7, PGK1, NIBAN2, ZBTB9, C8orf33, CCDC51, LRP11, IKBIP, PSMC3IP, KLF14, ADAM9, ATF1, ANXA5, SRR, DMRTA2, NELFB, ZFP69B, S1PR3, BBS7, MIS18A, BAG2, CDR2L, CCT7, FOXM1,
EID2, BRIX1, CEP55, PPM1G, RP4-740C4.5, TWNK, AK2, RP1-290F12.3, RARS1, ZBTB6, KMT5AP1, LRFN4, DDX21, ABCC1, ACTRT3, CALU, SHISAL1, EIF3J, POGLUT2, LLNLR-271C9.1, MPP2, PRICKLE3, OPN1SW, PRDM12, ABL1,
SLC38A1, LHX5, TRIM37, RP11-599B13.8, FIBCD1, SET, PRKAG1, ULBP1, FOXD1, HOXB6, AP3M1, TNPO3, GAPDH, CEACAMP11, GSDME, LRP8, GPR75-ASB3, NSUN2, UBE3C, DESI2, WDR45B, CUL2, INA, EIF2S1, PRNP,
PPAT, COX4I1P2, SYNCRIP, NOC3L, DPY19L2P5, RAD51L3-RFFL, XTBD1, CTR9, NACC1, HOXB5, YARS1, DYNC1H1, ABCA11P, SLC3A2, NAA35, PSMD5, HCCS, RHEB, CAMSAP1, DEGS1, EFCAB7, HDAC2, IFNE, SCRN1, SHC3,
RAN, YARS2, C4orf46, AC008522.1, PDCL, GNB1, HSD17B1P1, GEMIN4, RP11-537E18.1, RP11-312J18.5, HPDL, RAB35, CITED1, TEAD4, ME1, LARP6, PLCD3, AIRIM, TLX3, NUP188, TWIST2, SPATS2, GBX2, PIANP, ARF4
